Transcription factor: hif-1 (Hypoxia-inducible factor 1;PAS domain-containing protein)
Species: Caenorhabditis elegans
Database: TransmiR v3, ChIP-seq

Level 1: binding at a predicted promoter (2):
cel-mir-239a, cel-mir-249
